# ZNF26 (zinc finger protein 26)

Organism: Homo sapiens
Source: ChEA3, GTEx co-expression library
Content: the 300 genes whose expression follows the factor's most closely across GTEx samples

Co-expressed genes (300):
ALG10B, DDX18, NOC3L, ALG10, MASTL, TAF2, ZNF670-ZNF695, WDR36, LINC00630, SRSF10, QTRT2, ALG11, MRE11, HEATR1, WRN, MTDH, TMA16, ANAPC1, PRPF40A, SLX4IP, SRP72, SEC14L1P1, ABCE1, WDFY1, ZNF850,
TGS1, RECQL, ZCCHC7, ZNF84, FANCB, POLR1F, WDR43, SLC25A32, SNORA62, NUP153, ZNF805, SLC16A1-AS1, RAB3GAP2, LSM8, ZNF724, UTP15, RAD18, FBXO5, TTF2, RFC3, ZNF699, NCOA3, UTP23, NFKB1, SRFBP1,
NPAT, BRCA2, DDX21, PI4K2B, SNRPE, NUP205, ZBTB24, DHX33, TAF1A, BORA, ZNF224, ATAD5, ZC3HAV1L, MGAT2, ZNF845, SCAF11, DIS3, SAAL1, MAK16, SYNCRIP, C5orf34, HAUS1, ASCC3, MED1, G3BP1,
EIF3M, PFAS, NOP58, TMX1, PPAN, CHAMP1, RIC1, RBM27, KRR1, RUMY2, STAT1, MIS18BP1, POP1, HAUS2, ZNF813, DHX15, NUP107, NDC1, WDR89, RUMY4, PMM2, DEK, CTDSPL2, NUDCD1, XRCC5,
ZNF597, EDEM1, NAT10, WDHD1, GABPB1, FBXO4, NRAS, RUMY1, AQR, RPL22L1, PWP1, NIP7, EXOSC2, OCLM, NUP54, NOM1, PUM3, MAGOHB, SEC23IP, UTP14A, ZC3H7A, WDR76, SPTY2D1, SLC30A6, PPAT,
NUP37, SEC24A, GART, POLE2, NPM1, ARHGAP17, CDC23, ANKRD33B, NUP160, RPS17, LDHA, RBM12, SERBP1, POLH, ZNF155, ZNF669, ZNF625, SOCS4, NOL11, DSCC1, ZNF45, CENPL, CWC22, SUZ12, CKS1B,
CENPI, MIR17HG, ITGA4, PGBD4, CHEK1, NOL8, ZNF383, SNORA81, TENT2, WDR75, UBL7-DT, CDK4, NOPCHAP1, PAICS, SMN1, NIFK, KHDRBS1, ZUP1, LNPEP, MOB1A, GTPBP4, GNL3, SLC10A7, MAGOH, ZCCHC4,
PIK3CD-AS2, PALB2, KTI12, PRPF4, VRK2, CD40, NOP14, ZNF264, BRIX1, PUS7, POLR1E, ZNF852, FAM91A1, POMK, UTP20, DKC1, TCEA1, AIRIM, ECD, EIF2S3, TTC27, APEX1, UBR5, NIPA2, NSUN2,
IRF4, NUFIP1, GINS4, TRPM7, RNF4, FAM111B, RFC5, WASHC4, HNRNPF, CD70, TOPBP1, ZNF878, UCK2, ERCC8, LTV1, WDR3, LY75, GNL2, MCM10, TAF4B, ZNF773, TRIM56, MAPK1IP1L, CCT8, MCMBP,
TRA2B, MCM6, RAD50, UMPS, SNORA63B, THOC2, MDFIC, RAD54B, MCM3, CDC27, SET, GTF3C3, TNFRSF10B, PRKDC, TAS2R31, KTN1-AS1, MCM2, HMGXB4, POLA1, ZNF215, DCAF13, SERPINE3, TP53, E2F7, MKI67,
GTF2H3, AK2, EIF2A, BTLA, RSL1D1, WDR4, ZNF292, RAD51AP1, ATP11C, EXOSC8, KIF20B, TAF1B, UTP25, ERCC6L, ELF1, ZNF654, ZNF322, IFI16, ZNF695, RPLP0, NANP, KIF14, SWAP70, SLAMF1, SNORD16,
PRR11, YY2, HIVEP1, ZNF765, LINC01694, GUSBP5, FBXO22, ZNF800, MALT1, CLECL1, ENTPD1-AS1, TDG, AP3M1, TNFRSF13B, ZNF225, DENND4A, SNHG3, XRCC2, CD80, RPS2, ZNG1C, CENPA, NUCLEOLIN, EXO1, SNRNP40
